Phenotype: pectoral fin fold
Species: Danio rerio
Database: ZFIN single-gene phenotypes, by affected structure or process
Description: The functional webs of the paired fins.  They arise as a consequence of apical fold (AER) expansion and of migration of the distal mesenchyme. The fin folds are delimited by a dorsal and a ventral striated epidermis. The cells of the epidermal basal stratum are positioned on a basement membrane. Directly beneath the basement membrane of each side there is an array of actinotrichs, fibers of the extracellular matrix which act as supportive elements of the larval fin folds.
Identifier: ZFA:0005317
Synonyms: pectoral fin membrane
Parent terms: is a anatomical entity; is a multi-tissue structure; part of pectoral fin
Aspect: zebrafish anatomy

Genes whose perturbation gives this phenotype (11):
- nrg2a (neuregulin 2a): (morphology) nrg2a<mn0237Gt/mn0237Gt> ZDB-PUB-150626-2; (anatomical margin increased thickness) nrg2a<mn0237Gt/mn0237Gt> ZDB-PUB-150626-2
- ext2 (exostosin glycosyltransferase 2): (aplastic) ext2<tf205/tf205> ZDB-PUB-970210-21; (aplastic) ext2<tw25e/tw25e> ZDB-PUB-970210-21; (aplastic) ext2<to273b/to273b> ZDB-PUB-970210-21
- prdm1a (PR domain containing 1a, with ZNF domain): (decreased length) prdm1a<m805/m805> ZDB-PUB-230422-50
- tp63 (tumor protein p63): (decreased size) tp63<upo501/upo501> ZDB-PUB-190713-3
- extl3 (exostosin like glycosyltransferase 3): (distal region aplastic) extl3<tm317c/tm317c> ZDB-PUB-970210-21; (aplastic) extl3<tm317c/tm317c> ZDB-PUB-970210-21; (distal region aplastic) extl3<tw24/tw24> ZDB-PUB-970210-21; 13 more
- rarab (retinoic acid receptor, alpha b): (scapulocoracoid absent) AB/TU + MO1-rarab ZDB-PUB-110803-10; (endochondral bone absent) AB/TU + MO1-rarab ZDB-PUB-110803-10
- mib1 (MIB E3 ubiquitin protein ligase 1): (morphology) mib1<ta52b/ta52b> ZDB-PUB-130712-18
- chsy1 (chondroitin sulfate synthase 1): (decreased size) WT + MO2-chsy1 + MO4-tp53 ZDB-PUB-101209-20; (variability of size) WT + MO2-chsy1 + MO4-tp53 ZDB-PUB-101209-20; (decreased size) WT + MO1-chsy1 ZDB-PUB-101209-20; 1 more
- sto: (degenerate) sto<td11/td11> ZDB-PUB-970210-21
- llgl2 (LLGL scribble cell polarity complex component 2): (integument increased amount) llgl2<to6/to6> ZDB-PUB-190425-8
- waslb (WASP like actin nucleation promoting factor b): (actin filament aggregated) waslb<dmh22/dmh22> ZDB-PUB-210207-10; (morphology) waslb<dmh22/dmh22> ZDB-PUB-210207-10
